microRNA set: P00006 Apoptosis signaling pathway
Species: Rattus norvegicus
Database: miEAA, miRWalk Pathways mature

microRNAs (15):
- rno-miR-30c-5p
- rno-miR-30a-5p
- rno-miR-290
- rno-miR-384-5p
- rno-miR-222-3p
- rno-miR-221-3p
- rno-miR-30b-5p
- rno-miR-133a-3p
- rno-miR-30e-5p
- rno-miR-1-3p
- rno-miR-21-5p
- rno-miR-30d-5p
- rno-miR-292-5p
- rno-miR-15b-5p
- rno-miR-16-5p
